Pax3 (paired box 3)
Mus musculus, RegNetwork

Targets (505):
C1qtnf2, mmu-miR-135a-5p, Ppp4r3a, 1700041M19Rik, Man1c1, Eif2s1, mmu-miR-342-3p, Pim3, Slc6a15, Hhatl, Sdhaf2, Lipm, Mir718, Zic4, Dmrt1, mmu-miR-345-3p, Mir466n, Wnt9a, Tfcp2l1, Mir3065, mmu-miR-344e-5p, Fam217b, mmu-miR-532-3p, Pusl1, Gpbp1,
Trim39, Acap2, Mfap4, Fyn, Zfp622, mmu-miR-3066-3p, Morc2a, Tnfaip8, Rprd1a, mmu-miR-135a-2-3p, Actc1dt, Msrb3, Iffo1, mmu-miR-193a-3p, Igsf9b, mmu-miR-141-3p, Mir5132, Ero1b, Slc16a1, Tac2, mmu-miR-141-5p, Eef1d, Zfr, Kif13a, Iscu,
Fzd1, Wnt2, Nuak1, Triqk, mmu-miR-3112-3p, mmu-miR-122-3p, Or1q1, Pappa2, Lamtor2, mmu-miR-875-5p, Alx4, Gga1, mmu-miR-450a-2-3p, mmu-miR-375-3p, mmu-miR-145a-5p, Bhlhe41, Rab2a, Trim71, Tmod2, mmu-miR-186-3p, mmu-miR-879-3p, Fbll1, Bbs10, Mir5112, Sgcb,
Shh, Tmem8b, Josd2, Myod1, Gm10433, 6330549D23Rik, Bhlhe23, Gtf3c1, Sf3b5, Canx, Bsn, Psmc6, mmu-miR-377-5p, Man2a1, Celf2, Sox6, Eva1c, mmu-miR-410-3p, Klf4, mmu-miR-335-3p, Golga5, Acvr1, mmu-miR-206-5p, Stac2, mmu-miR-450a-1-3p,
Mrtfa, Ndst2, mmu-miR-344h-5p, mmu-miR-483-5p, mmu-miR-369-3p, Braf, H1f10, Hacl1, Zfp142, Mir5129, Ptprd, Cdk11b, Rassf1, Rybp, Mir759, Zfp219, Mir483, Fam162a, Mir145a, Paip2, Kif16b, mmu-miR-875-3p, mmu-miR-5129-3p, Dnajb9, mmu-miR-490-5p,
Or6k2, mmu-miR-410-5p, Pdpr, mmu-miR-450a-5p, Gm10373, Dpys, mmu-miR-3112-5p, Mir599, mmu-miR-5615-3p, Smarcd2, Far2, mmu-miR-216a-3p, Hdlbp, mmu-miR-490-3p, Sox2, Meox1, mmu-miR-5627-3p, mmu-miR-188-5p, Cacnb3, Mir484, Actr1a, Zbtb42, Man1a, Fbxo36, Slc22a12,
mmu-miR-129-2-3p, Ints7, Gss, Pkd2, Pgp, Ctnnb1, Gm11696, mmu-miR-140-5p, Mdga1, Mir3968, Irak1, mmu-miR-409-5p, Tmem178, Mex3b, Mrps34, mmu-miR-369-5p, Prmt6, Or8h8, Foxe3, Mir6380, Kcnd3, mmu-miR-3109-5p, Mir2136, Tubg1, Bcs1l,
Grpr, Slc38a12, mmu-miR-3065-3p, Cdh24, mmu-miR-129-5p, Mtx3, Setd4, mmu-miR-3095-5p, Pcgf2, Tfeb, BC030307, mmu-miR-483-3p, Ptpdc1, 4930405A21Rik, Dusp7, mmu-miR-92b-3p, mmu-miR-140-3p, Ezh2, Lef1, Fgf10, Xpo1, Neurog2, Nacc2, mmu-miR-206-3p, Ssh2,
mmu-miR-345-5p, Tpbg, Pdgfc, Ovca2, mmu-miR-10b-3p, mmu-miR-216a-5p, Tmem238, Cdkl3, Cct6b, Nr4a3, Zfp408, Tbc1d24, Efr3a, Ccl4, Xpc, Pkn2, Aurkb, mmu-miR-92b-5p, Mir186, Nipal4, mmu-miR-3065-5p, Ccdc159, Dcaf15, Adam23, Ccdc116,
Gm266, 2810408I11Rik, Meox2, Trmt1l, 1700039E22Rik, Inafm2, mmu-miR-542-3p, Elavl3, Wwtr1, Myh2, Srgap2, Kcnk12, Hhip, Gid4, Inpp5a, mmu-miR-138-2-3p, mmu-miR-541-3p, mmu-miR-1894-5p, Dcdc2c, Pabpn1, Tle4, Dusp6, Rfx4, mmu-miR-3109-3p, Creb3,
Msantd1, mmu-miR-188-3p, Taf11, Mdh1b, Ube2b, 1700025F24Rik, Mir6395, Spsb4, Sox8, 2810403D21Rik, Cbx8, mmu-miR-5625-3p, Pold3, Rsrc1, Abi2, Susd2, mmu-miR-671-3p, Psmb1, Tubd1, mmu-miR-1894-3p, A230070E04Rik, 9930014A18Rik, Elovl5, Ipo5, Prmt5,
Tmeff1, Arglu1, Cdc14b, Polr2h, Cert1, Dusp10, mmu-miR-199a-5p, Crtc3, mmu-miR-145a-3p, BC089491, Il1rapl2, Bhlhe40, Ift25, Gfral, mmu-miR-5615-5p, mmu-miR-5132-3p, Bmp4, Nalf1, Meis2, Psmc5, Bricd5, Sox9, 0610009L18Rik, mmu-miR-375-5p, Pcf11,
Hira, Rnf2, Msx1, Foxd3, Rho, Gm9776, mmu-miR-409-3p, Arap3, mmu-miR-680, mmu-miR-671-5p, mmu-miR-342-5p, Dmrt2, Mcm5, mmu-miR-683, C030037D09Rik, Foxk2, Ntn1, mmu-miR-130a-3p, mmu-miR-142-3p, mmu-miR-879-5p, Nts, Snapc3, mmu-miR-542-5p, Wfikkn1, Fgd6,
Scaf4, Acaa1a, Gk, Mir466k, Myl7, Shc3, Arhgdig, Cideb, Arpp21, Myf5, Mir1970, Snord91a, BC037704, Zfp36, Mir6352, Slc35f6, Zfp668, Gm20605, Shank3, Samd4, Ppp2r5a, Klf14, Hspa1l, Pdia2, Nr4a1,
mmu-miR-200c-5p, Mdm2, Sirt1, Cdk14, Ip6k1, Or8s2, Emx2, Slc7a5, Phf21b, mmu-miR-335-5p, 4930583K01Rik, Nde1, Satb1, mmu-miR-208b-5p, Zdbf2, Mab21l2, Fbxl15, Mir129-2, Ofd1, Scn2a, Mitf, Ccn1, Sox10, 2210408F21Rik, mmu-miR-142-5p,
Bcl2l1, mmu-miR-532-5p, Zbtb21, Fdx2, 9430021M05Rik, Rnf41, Ccdc30, Gabrb3, Prph2, mmu-miR-199a-3p, Rb1, Lrch4, 1700056E22Rik, Tusc3, mmu-miR-377-3p, Vegfc, Dok1, Mir705, Prob1, Brd2, Sorbs2os, Mllt10, Pdzrn3, mmu-miR-872-3p, Slc26a6,
Kcnh5, Pbrm1, Map1a, Cd53, Cep128, Fzd10os, D130020L05Rik, Cbx3, Mef2c, Zcchc12, Pianp, Pten, Wdr6, Rwdd4a, Prkce, Plekhh3, Myog, Abr, Slco5a1, mmu-miR-208b-3p, Cahm, mmu-miR-122-5p, mmu-miR-3060-3p, Nek1, Met,
mmu-miR-3066-5p, 4930599N23Rik, Mir92b, Eml1, Srp68, mmu-miR-193a-5p, mmu-miR-5625-5p, Lrrc38, Tm7sf2, mmu-miR-872-5p, Yars1, Trp53, Mir3964, Cul3, H2bc21, Arpc5, Nkx6-1, mmu-miR-10b-5p, Mir6393, mmu-miR-3060-5p, Lrrtm1, Stk35os1, Mir3971, mmu-miR-130a-5p, Mideas,
mmu-miR-5627-5p, Wee1, Csgalnact1, Inava, mmu-miR-5132-5p, Fgf14, Pik3ap1, Or8b1c, mmu-miR-5129-5p, mmu-miR-450b-5p, Edem3, Ak3, Arpc5l, H2ac21, mmu-miR-1186a, Phldb3, Per1, Phf21a, Qrich1, Dpcd, Ier5l, Nckap1, 1810024B03Rik, Cdk6, Zdhhc22,
1700008J07Rik, mmu-miR-412-3p, Ruvbl2, Alox5ap, mmu-miR-344h-3p, mmu-miR-450b-3p, A230077H06Rik, Onecut2, Eif2ak3, Trpm3, Tnrc6b, mmu-miR-3095-3p, Golga2, mmu-miR-138-5p, Mepce, Fbln1, Gbx2, Cldn7, mmu-miR-541-5p, Speg, Pou4f2, Elp6, mmu-miR-412-5p, Numbl, mmu-miR-344e-3p,
Tbr1, Med29, mmu-miR-200c-3p, Rpusd2, mmu-miR-186-5p
